Calcium signaling pathway
Caenorhabditis elegans, WormEnrichr library KEGG 2019

Set type: genes taking part in a curated pathway

Genes (60):
cal-3 ant-1.3 plc-3 ncx-1 egl-19 gar-1 ant-1.1 nmr-1 kin-1 mlck-1 sca-1 mcu-1 cmk-1 ckr-2 tkr-2 unc-43 gar-3 ant-1.4 cal-4 ncx-2 itr-1 phka-1 K03A1.4 phkb-1 F25B4.7
ser-1 trhr-1 mca-3 mca-1 let-23 C47E12.2 ant-1.2 plc-4 acy-1 tax-6 dop-1 cca-1 orai-1 unc-68 ckr-1 T22F3.12 cal-2 sphk-1 pkc-2 mca-2 egl-30 mgl-2 plc-1 gsa-1 ser-7
cal-1 pde-1 cnb-1 lfe-2 cmd-1 egl-8 gar-2 stim-1 phkg-1 vdac-1
